deoxyhypusine biosynthetic process from spermidine
Homo sapiens, Harmonizome dataset GO Biological Process Annotations

The chemical reactions resulting in the formation of deoxyhypusine from spermidine by the enzyme [eIF-5A]-deoxyhypusine synthase. The reaction occurs in four steps: 1. spermidine + NAD+ = dehydrospermidine + NADH + H+; 2. dehydrospermidine + [enzyme]-lysine = 1,3-diaminopropane + [enzyme]-lysine-N6=CH(CH2)3NH2; 3. [enzyme]-lysine-N6=CH(CH2)3NH2 = [eIF-5A]-lysine-N6=CH(CH2)3NH2; 4. [eIF-5A]-lysine-N6=CH(CH2)3NH2 + NADH + H+ = [eIF-5A]-deoxyhypusine + NAD+. (Gene Ontology, GO_0050983)

Link: http://amigo.geneontology.org/amigo/term/GO:0050983
Set type: biological process
Association: gene-biological process associations from curated gene annotations
Measurement: association by literature curation

Genes (1):
- DHPS (deoxyhypusine synthase)
